positive regulation of defense response
Arabidopsis thaliana, Gene Ontology annotations

Any process that activates or increases the frequency, rate or extent of a defense response.

Identifier: GO:0031349
Synonyms: up regulation of defense response; up-regulation of defense response; upregulation of defense response
Parent terms: is a regulation of defense response; is a positive regulation of response to stimulus
Regulates: positively regulates defense response
Child terms with annotated genes: positive regulation of cellular defense response (2); positive regulation of innate immune response (101); positive regulation of defense response to insect (7); positive regulation of defense response to bacterium (30); positive regulation of systemic acquired resistance (6); positive regulation of defense response to oomycetes (12)
Aspect: biological process
Evidence codes: IBA biological aspect of ancestor; IEA electronic annotation; IMP mutant phenotype

Genes annotated directly (8):
- AT3G62590 (alpha/beta-Hydrolases superfamily protein): acts upstream of or within, IMP PMID:29666162 | involved in, IBA
- ELP2 (elongator protein 2): involved in, IMP PMID:20807211
- AT1G02660 (alpha/beta-Hydrolases superfamily protein): acts upstream of or within, IMP PMID:29666162 | involved in, IBA
- SOBIR1 (Leucine-rich repeat protein kinase family protein): acts upstream of or within, IMP PMID:19616764 | involved in, IBA
- AT4G08850 (Leucine-rich repeat receptor-like protein kinase family protein): involved in, IMP PMID:34535661
- ARCK1 (Protein kinase superfamily protein): involved in, IMP PMID:24215930
- BGLU42 (beta glucosidase 42): involved in, IMP PMID:25138267
- PFT1 (phytochrome and flowering time regulatory protein (PFT1)): acts upstream of or within, IMP PMID:19671879

Genes annotated directly: involved in, IEA (11):
AT3G47090, AT3G47110, AT3G47580, AT4G24970, AT4G36270, AT5G13130, AT5G50780, CRH1, CRT1, DMS11, EFR

Further genes annotated to more specific terms (135):
- ACD6 (ankyrin repeat family protein)
- ADF4 (actin depolymerizing factor 4)
- AOC1 (allene oxide cyclase 1)
- AOC2 (allene oxide cyclase 2)
- AOC3 (allene oxide cyclase 3)
- AOC4 (allene oxide cyclase 4)
- APK1A (Protein kinase superfamily protein)
- APK2A (protein kinase 2A)
- ARSK1 (root-specific kinase 1)
- AT1G05970 (RNA-binding (RRM/RBD/RNP motifs) family protein)
- AT1G06135 (uncharacterized protein)
- AT1G10300 (Nucleolar GTP-binding protein)
- AT1G11960 (ERD (early-responsive to dehydration stress) family protein)
- AT1G47370 (Toll-Interleukin-Resistance (TIR) domain family protein)
- AT1G61590 (Protein kinase superfamily protein)
- AT1G64300 (Protein kinase family protein)
- AT1G72540 (Protein kinase superfamily protein)
- AT1G72840 (Disease resistance protein (TIR-NBS-LRR class))
- AT1G72860 (Disease resistance protein (TIR-NBS-LRR class) family)
- AT1G72890 (Disease resistance protein (TIR-NBS class))
- AT1G72940 (Toll-Interleukin-Resistance (TIR) domain-containing protein)
- AT2G03300 (Toll-Interleukin-Resistance (TIR) domain family protein)
- AT2G07180 (Protein kinase superfamily protein)
- AT2G31345 (uncharacterized protein)
- AT2G45180 (Bifunctional inhibitor/lipid-transfer protein/seed storage 2S albumin superfamily protein)
- AT3G01300 (Protein kinase superfamily protein)
- AT3G01310 (Phosphoglycerate mutase-like family protein)
- AT3G09830 (Protein kinase superfamily protein)
- AT3G09980 (ankyrin repeat 30A-like protein (DUF662))
- AT3G14395 (uncharacterized protein)
- AT3G22600 (Bifunctional inhibitor/lipid-transfer protein/seed storage 2S albumin superfamily protein)
- AT3G28690 (Protein kinase superfamily protein)
- AT3G45430 (Concanavalin A-like lectin protein kinase family protein)
- AT3G51570 (Disease resistance protein (TIR-NBS-LRR class) family)
- AT3G57710 (Protein kinase superfamily protein)
- AT4G13040 (Integrase-type DNA-binding superfamily protein)
- AT4G19530 (disease resistance protein (TIR-NBS-LRR class) family)
- AT4G39830 (Cupredoxin superfamily protein)
- AT5G01020 (Protein kinase superfamily protein)
- AT5G03320 (Protein kinase superfamily protein)
- AT5G11400 (Protein kinase superfamily protein)
- AT5G11410 (Protein kinase superfamily protein)
- AT5G15080 (Protein kinase superfamily protein)
- AT5G18610 (Protein kinase superfamily protein)
- AT5G25440 (Protein kinase superfamily protein)
- AT5G35580 (Protein kinase superfamily protein)
- AT5G43410 (Integrase-type DNA-binding superfamily protein)
- AT5G45060 (Disease resistance protein (TIR-NBS-LRR class) family)
- AT5G52810 (NAD(P)-binding Rossmann-fold superfamily protein)
- AT5G56460 (Protein kinase superfamily protein)
- AT5G65600 (Concanavalin A-like lectin protein kinase family protein)
- ATERDJ3B (DNAJ heat shock family protein)
- BIK1 (botrytis-induced kinase1)
- BOP1 (Ankyrin repeat family protein / BTB/POZ domain-containing protein)
- BOP2 (Ankyrin repeat family protein / BTB/POZ domain-containing protein)
- C2 (Calcium-dependent lipid-binding (CaLB domain) family protein)
- CERK1 (chitin elicitor receptor kinase 1)
- CHIA (chitinase A)
- CPSF30 (cleavage and polyadenylation specificity factor 30)
- CRY1 (cryptochrome 1)
- CST (Protein kinase superfamily protein)
- EDM2 (ENHANCED DOWNY MILDEW 2)
- ERF-1 (ethylene responsive element binding factor 1)
- ERF2 (ethylene responsive element binding factor 2)
- ERF4 (ethylene responsive element binding factor 4)
- ERF8 (ethylene response factor 8)
- EXO70B2 (exocyst subunit exo70 family protein B2)
- EXO70H1 (exocyst subunit exo70 family protein H1)
- EXT-like (hydroxyproline-rich glycoprotein family protein)
- FLS2
- GLIP1 (GDSL lipase 1)
- GLR3.3 (glutamate receptor 3.3)
- GLR3.6 (glutamate receptor 3.6)
- GPX7 (glutathione peroxidase 7)
- GSL05 (glucan synthase-like 5)
- GSTU4 (glutathione S-transferase tau 4)
- IBS1 (Protein kinase superfamily protein)
- IDD4 (indeterminate(ID)-domain 4)
- IOS1 (Leucine-rich repeat protein kinase family protein)
- JAR1 (Auxin-responsive GH3 family protein)
- JMJ14 (JUMONJI 14)
- Kin3 (Protein kinase superfamily protein)
- LECRKA4.1 (lectin receptor kinase a4.1)
- LOL1 (lsd one like 1)
- LYK3 (protein kinase family protein / peptidoglycan-binding LysM domain-containing protein)
- MAP3KA (mitogen-activated protein kinase kinase kinase 3)
- MAPKKK5 (mitogen-activated protein kinase kinase kinase 5)
- MKK3 (mitogen-activated protein kinase kinase 3)
- MKS1 (MAP kinase substrate 1)
- MOS2 (D111/G-patch domain-containing protein)
- MPK6 (MAP kinase 6)
- MYB72 (myb domain protein 72)
- NAC6 (NAC domain containing protein 6)
- NAK (Protein kinase superfamily protein)
- NRP1
- NTL9 (NAC transcription factor-like 9)
- NUDT7 (MutT/nudix family protein)
- PAD4 (alpha/beta-Hydrolases superfamily protein)
- PBL1 (PBS1-like 1)
- PBS1 (Protein kinase superfamily protein)
- PBS3 (Auxin-responsive GH3 family protein)
- PCC1 (pathogen and circadian controlled 1)
- PEN3
- PK1B (protein kinase 1B)
- PRXCA (peroxidase CA)
- PRXCB (peroxidase CB)
- RAD51D (DNA repair RAD51-like protein)
- RIN13 (RPM1 interacting protein 13)
- RIN2 (RPM1 interacting protein 2)
- RIN3 (RPM1 interacting protein 3)
- RIPK (Protein kinase superfamily protein)
- RLP18 (miscRNA)
- RLP23 (receptor like protein 23)
- RLP42 (receptor like protein 42)
- RLP51 (receptor like protein 51)
- RPH1 (resistance to phytophthora 1)
- RPP1 (Disease resistance protein (TIR-NBS-LRR class) family)
- RPS2
- RPS4 (Disease resistance protein (TIR-NBS-LRR class) family)
- RPS5 (Disease resistance protein (CC-NBS-LRR class) family)
- SAG101 (senescence-associated gene 101)
- SAR3 (SUPPRESSOR OF AUXIN RESISTANCE 3)
- SARD1 (Calmodulin binding protein-like protein)
- SD1-29 (S-domain-1 29)
- SDF2 (stromal cell-derived factor 2-like protein precursor)
- SFR6 (sensitive to freezing 6)
- SIZ1 (DNA-binding protein with MIZ/SP-RING zinc finger, PHD-finger and SAP domain-containing protein)
- SR1
- TTR1 (Disease resistance protein (TIR-NBS-LRR class))
- UGT73C7 (UDP-glucosyl transferase 73C7)
- UVI4 (uv-b-insensitive 4)
- UVI4-LIKE (UV-B-insensitive 4-like protein)
- VPS34 (vacuolar protein sorting 34)
- WRKY70 (WRKY DNA-binding protein 70)
- XLG2 (extra-large GTP-binding protein 2)
